PhnR-2 iModulon
Pseudomonas aeruginosa PAO1, iModulonDB, dataset precise364

Regulator: PhnF or PhnR
Function: Phosphate transport
Category: Metal Homeostasis
Overlap with the known regulon: precision 12%, recall 22%
Method: independent component analysis of an RNA expression compendium
Expression variance explained: 0.20%

Member genes:
- vreA (PA0674): hypothetical protein [Inorganic ion transport and metabolism]
- vreI (PA0675): ECF sigma factor VreI [Transcription]
- sdsA1 (PA0740): SDS hydrolase SdsA1 [Secondary metabolites biosynthesis, transport, and catabolism]
- PA0842: glycosyl transferase family protein [Cell wall/membrane/envelope biogenesis]
- PA1345: hypothetical protein [Coenzyme transport and metabolism]
- PA1606: hypothetical protein [Function unknown]
- kdpF (PA1632): potassium-transporting ATPase subunit F
- kdpA (PA1633): potassium-transporting ATPase subunit A [Inorganic ion transport and metabolism]
- kdpB (PA1634): potassium-transporting ATPase subunit B [Inorganic ion transport and metabolism]
- kdpC (PA1635): potassium-transporting ATPase subunit C [Inorganic ion transport and metabolism]
- kdpD (PA1636): two-component sensor KdpD [Signal transduction mechanisms]
- kdpE (PA1637): two-component response regulator KdpE [Transcription]
- PA1638: glutaminase [Amino acid transport and metabolism]
- PA2145: hypothetical protein
- PA2428: hypothetical protein [Function unknown]
- PA2548: hypothetical protein [Cell wall/membrane/envelope biogenesis]
- PA2803: hypothetical protein [Function unknown]
- PA2804: hypothetical protein [Function unknown]
- PA2882: two-component sensor [Signal transduction mechanisms]
- PA3219: hypothetical protein [Function unknown]
- PA3258: hypothetical protein [Signal transduction mechanisms]
- oprP (PA3279): phosphate-specific outer membrane porin OprP [Inorganic ion transport and metabolism]
- oprO (PA3280): pyrophosphate-specific outer membrane porin OprO [Inorganic ion transport and metabolism]
- phoA (PA3296): alkaline phosphatase [Inorganic ion transport and metabolism]
- PA3379: carbon-phosphorus lyase complex subunit [Inorganic ion transport and metabolism]
- PA3380: hypothetical protein [Inorganic ion transport and metabolism]
- phnF (PA3381): transcriptional regulator [Transcription]
- phnE (PA3382): phosphonate transporter PhnE [Inorganic ion transport and metabolism]
- PA3383: phosphonate ABC transporter substrate-binding protein [Inorganic ion transport and metabolism]
- phnC (PA3384): phosphonate ABC transporter ATP-binding protein [Inorganic ion transport and metabolism]
- phr (PA4660): deoxyribodipyrimidine photolyase [Replication, recombination and repair]
- PA4773: hypothetical protein [Amino acid transport and metabolism]
- PA4774: hypothetical protein [Amino acid transport and metabolism]
- phoB (PA5360): two-component response regulator PhoB [Transcription]
- phoR (PA5361): two-component sensor PhoR [Signal transduction mechanisms]
- phoU (PA5365): phosphate uptake regulatory protein PhoU [Inorganic ion transport and metabolism]
- pstB (PA5366): phosphate ABC transporter ATP-binding protein [Inorganic ion transport and metabolism]
- pstA (PA5367): phosphate ABC transporter permease [Inorganic ion transport and metabolism]
- pstC (PA5368): phosphate ABC transporter permease [Inorganic ion transport and metabolism]
- pstS (PA5369): phosphate ABC transporter substrate-binding protein [Inorganic ion transport and metabolism]
